GO term: lysophospholipid translocation
Species: Gallus gallus
Database: Gene Ontology annotations
Description: The movement of a lysophospholipid molecule from one leaflet of a membrane bilayer to the opposite leaflet.
Identifier: GO:0140329
Parent terms: is a phospholipid translocation; is a lysophospholipid transport
Aspect: biological process
Evidence codes: IBA biological aspect of ancestor; IEA electronic annotation

Genes annotated directly (1):
- MFSD2A (major facilitator superfamily domain containing 2A): involved in, IBA; IEA
